Organism: Homo sapiens
Source: Gene Ontology annotations
Aspect: molecular function
Evidence codes: EXP inferred from experiment; IBA biological aspect of ancestor; IDA direct assay; IEA electronic annotation; TAS traceable author statement

Genes annotated directly (2):
- PAH: enables, EXP PMID:18460651; EXP PMID:18835579; IDA PMID:20667834; TAS PMID:3856322; 2 more
- PCBD1 (pterin-4 alpha-carbinolamine dehydratase 1): enables, IEA

GO term: phenylalanine 4-monooxygenase activity
Catalysis of the reaction: L-phenylalanine + tetrahydrobiopterin + O2 = L-tyrosine + 4-alpha-hydroxytetrahydrobiopterin.
Identifier: GO:0004505
Synonyms: phenylalanine hydroxylase activity
Parent terms: is a oxidoreductase activity, acting on paired donors, with incorporation or reduction of molecular oxygen, reduced pteridine as one donor, and incorporation of one atom of oxygen
